Organism: Rattus norvegicus
Source: miEAA, GO Annotations indirect mature

microRNAs (2):
- rno-miR-23b-5p
- rno-let-7d-3p

microRNA set: mitotic G2 DNA damage checkpoint signaling (GO:0007095)
